autosomal recessive nonsyndromic deafness 103
Drosophila melanogaster, Alliance of Genome Resources disease annotations

An autosomal recessive nonsyndromic deafness that has material basis in mutation in the CLIC5 gene on chromosome 6p21.

Identifier: DOID:0110464
Synonyms: autosomal recessive deafness 103; AUTOSOMAL RECESSIVE NONSYNDROMIC HEARING LOSS 103; DEAFNESS, AUTOSOMAL RECESSIVE 103; DFNB103
Parent terms: is a autosomal recessive nonsyndromic deafness
Evidence codes: IEA electronic annotation

Associated genes (1):
- Clic (Chloride intracellular channel): implicated via orthology, IEA based on CLIC5 (Hsa)
